Organism: Homo sapiens
Source: miEAA, miRPathDB GO Biological process mature

microRNAs (9):
hsa-miR-668-3p, hsa-miR-221-3p, hsa-miR-625-3p, hsa-miR-4747-3p, hsa-miR-101-3p, hsa-miR-186-5p, hsa-miR-331-3p, hsa-miR-572, hsa-miR-615-3p

microRNA set: regulation of telomere maintenance via telomerase
